Organism: Homo sapiens
Source: Harmonizome dataset GAD Gene-Disease Associations
Set type: disease
Association: gene-disease associations curated from genetic association studies
Measurement: genetic association by data aggregation from genome-wide association and other genetic association studies

Genes (8):
HLA-A, HLA-B, HLA-C, HLA-DPB1, HLA-DQB1, HLA-DRB1, LTA, TNF

Set: dengue
